Organism: Homo sapiens
Source: miEAA, NPInter mature

microRNAs (1):
hsa-miR-455-3p

microRNA set: CircLRP6
